Organism: Candida albicans SC5314
Source: Gene Ontology annotations
Aspect: biological process
Evidence codes: IEA electronic annotation

Genes annotated directly (2):
- CDC28 (cyclin-dependent serine/threonine-protein kinase): acts upstream of or within, IEA
- CDH1 (Cdh1p): acts upstream of or within, IEA

GO term: mitotic G1 cell size control checkpoint signaling
A signal transduction process that contributes to a cell size control checkpoint during the G1/S transition of the cell cycle.
Identifier: GO:0031568
Synonyms: mitotic cell cycle G1/S transition size control checkpoint; mitotic G1 cell size control checkpoint
Parent terms: is a mitotic cell size control checkpoint signaling; is a negative regulation of G1/S transition of mitotic cell cycle
